Organism: Homo sapiens
Source: Harmonizome dataset GeneSigDB Published Gene Signatures
Set type: PubMedID
Association: gene-PubMedID associations by PubMedID of publication reporting gene signature
Measurement: association by data aggregation

Genes (20):
ADCY1 ADGRG2 CD24P4 CLDN3 CNTN1 EPCAM FGFR3 FGFR4 FZD3 GPM6B GPRC5C HTR3A IL17RB KCNS3 NMRK2 PCDH1 PODXL PROM1 PTPRZ1 SORL1

Set: 17053208-table1b
Study: PMID:17053208
Link: http://genesigdb.org/genesigdb/signaturedetail.jsp?signatureId=17053208-table1b
